Disease: primary pulmonary hypertension
Species: Homo sapiens
Database: Rat Genome Database disease ontology annotations
Description: A chronic pulmonary heart disease characterized by an increase of blood pressure in the pulmonary artery, pulmonary vein, or pulmonary capillaries, among others, has symptoms shortness of breath, dizziness, fainting, leg swelling.
Identifier: DOID:14557
Synonyms: familial primary pulmonary hypertension; heritable pulmonary arterial hypertension; idiopathic and/or familial pulmonary arterial hypertension; idiopathic pulmonary arterial hypertension; idiopathic pulmonary hypertension; idiopathic pulmonary hypertensions
Parent terms: is a digenic disease; is a chronic pulmonary heart disease; is a pulmonary hypertension
Child terms with annotated genes: primary pulmonary hypertension 2 (1); Neonatal Pulmonary Hypertension (1); primary pulmonary hypertension 6 (1); primary pulmonary hypertension 4 (1); primary pulmonary hypertension 5 (1); primary pulmonary hypertension 3 (2); primary pulmonary hypertension 1 (4); primary pulmonary hypertension 7 (1)
Evidence codes: EXP inferred from experiment; HEP high-throughput expression pattern; IAGP association of genotype and phenotype; IDA direct assay; IEP expression pattern; ISS sequence or structural similarity

Genes annotated directly (22):
- HDAC5 (histone deacetylase 5): EXP from CTD PMID:22711276
- HDAC1 (histone deacetylase 1): EXP from CTD PMID:22711276
- SOX17 (SRY-box transcription factor 17): IEP PMID:36919784
- MFN2 (mitofusin 2): IEP PMID:23972212
- MIR23A (microRNA 23a): IEP PMID:25815108
- FOXF1 (forkhead box F1): IAGP from ClinVar PMID:19500772
- RFC1 (replication factor C subunit 1): HEP PMID:37410515
- KCNK3 (potassium two pore domain channel subfamily K member 3): EXP from CTD
- BMPR1A (bone morphogenetic protein receptor type 1A): IAGP from ClinVar PMID:28492532; IAGP from ClinVar PMID:31727138
- CAV1 (caveolin 1): EXP from CTD
- BMPR1B (bone morphogenetic protein receptor type 1B): IAGP from ClinVar PMID:22374147
- FBXO32 (F-box protein 32): IEP PMID:23972212
- RYR1 (ryanodine receptor 1): IDA PMID:23972212
- HDAC4 (histone deacetylase 4): EXP from CTD PMID:22711276
- BMPR2 (bone morphogenetic protein receptor type 2): EXP from CTD PMID:25460361; IAGP from ClinVar PMID:10903931; IAGP from ClinVar PMID:10973254; 28 more
- FGFR2 (fibroblast growth factor receptor 2): IEP PMID:29722558
- PTGIS (prostaglandin I2 synthase): IAGP PMID:32236489
- ID1 (inhibitor of DNA binding 1): IEP PMID:20522807
- SMAD9 (SMAD family member 9): EXP from CTD; ISS from MouseDO
- MFN1 (mitofusin 1): IEP PMID:23972212
- TRIM63 (tripartite motif containing 63): IEP PMID:23972212
- ACVRL1 (activin A receptor like type 1): IAGP from ClinVar PMID:26387786

Genes annotated directly: ISS from MouseDO (4):
- ADORA2A (adenosine A2a receptor)
- PPARG (peroxisome proliferator activated receptor gamma)
- TNFSF4 (TNF superfamily member 4)
- VIP (vasoactive intestinal peptide)

Further genes annotated to more specific terms (5):
ATP13A3, CAPNS1, CPS1, ENG, TBX4
